Organism: Homo sapiens
Source: Harmonizome dataset InterPro Predicted Protein Domain Annotations
Set type: protein domain
Association: protein-protein domain associations by sequence similarity to domain signatures
Measurement: association by computational motif search

Genes (34):
PDE8A, PASD1, KCNH2, NPAS2, KCNH8, KCNH6, ARNT2, HIF1A, PER3, NPAS4, AHRR, PASK, KCNH1, CLOCK, BMAL2, BMAL1, NCOA1, NPAS3, NPAS1, PDE8B, EPAS1, SIM1, NCOA2, SIM2, KCNH4,
PER2, PER1, KCNH5, KCNH3, AHR, NCOA3, HIF3A, ARNT, KCNH7

Set: PAS domain
Link: https://www.ebi.ac.uk/interpro/entry/IPR000014
